GO term: G protein-coupled opioid receptor signaling pathway
Species: Sus scrofa
Database: Gene Ontology annotations
Description: A G protein-coupled receptor signaling pathway initiated by an opioid binding to its receptor on the surface of a target cell, and ending with the regulation of a downstream cellular process.
Identifier: GO:0038003
Synonyms: opioid receptor signalling pathway
Parent terms: is a G protein-coupled receptor signaling pathway
Child terms with annotated genes: adenylate cyclase-inhibiting opioid receptor signaling pathway (1)
Aspect: biological process
Evidence codes: IBA biological aspect of ancestor; IEA electronic annotation; ISS sequence or structural similarity

Genes annotated directly (3):
- OPRM1 (opioid receptor mu 1): involved in, IEA; ISS; IBA
- OPRK1 (opioid receptor kappa 1): involved in, IBA; IEA
- OPRD1 (opioid receptor delta 1): involved in, IBA; IEA

Genes annotated directly: involved in, IEA (4):
NPBWR1 NPBWR2 OPRL1 PENK
